# nanoparticles

Organism: Homo sapiens
Source: Harmonizome dataset GeneRIF Biological Term Annotations
Set type: biological term
Association: gene-biological term associations from literature-supported statements describing functions of genes
Measurement: association by literature curation

Genes (40):
- AKT1 (AKT serine/threonine kinase 1)
- ALB (albumin)
- ANPEP (alanyl aminopeptidase, membrane)
- APP (amyloid beta precursor protein)
- BCL2 (BCL2 apoptosis regulator)
- BIRC5 (baculoviral IAP repeat containing 5)
- BMP2 (bone morphogenetic protein 2)
- CASP3 (caspase 3)
- CASP7 (caspase 7)
- CASP9 (caspase 9)
- CCL21 (C-C motif chemokine ligand 21)
- CFTR (CF transmembrane conductance regulator)
- CXCR4 (C-X-C motif chemokine receptor 4)
- EGR1 (early growth response 1)
- F8 (coagulation factor VIII)
- FLOT1 (flotillin 1)
- FLOT2 (flotillin 2)
- HMOX1 (heme oxygenase 1)
- HSPA4 (heat shock protein family A (Hsp70) member 4)
- HSPA5 (heat shock protein family A (Hsp70) member 5)
- ICAM1 (intercellular adhesion molecule 1)
- IL1B (interleukin 1 beta)
- ITGB2 (integrin subunit beta 2)
- JUN (Jun proto-oncogene, AP-1 transcription factor subunit)
- MAPK1 (mitogen-activated protein kinase 1)
- MAPK3 (mitogen-activated protein kinase 3)
- MDM2 (MDM2 proto-oncogene)
- MUC1 (mucin 1, cell surface associated)
- NCF1 (neutrophil cytosolic factor 1)
- NFKB1 (nuclear factor kappa B subunit 1)
- NOS2 (nitric oxide synthase 2)
- NOTCH1 (notch receptor 1)
- NTS (neurotensin)
- SELE (selectin E)
- SERPINF1 (serpin family F member 1)
- SFTPD (surfactant protein D)
- SNCA (synuclein alpha)
- TNF (tumor necrosis factor)
- TP53 (tumor protein p53)
- VEGFA (vascular endothelial growth factor A)
